Factor: A0A023T4K3
Species: Caenorhabditis elegans
Database: GTRD 18.06
Method: at least one ChIP-seq meta-cluster of the factor in the promoter, -1000 to +100 bp from the transcription start site

Bound genes (65):
- 21ur-12369 (ncRNA)
- 21ur-13786 (ncRNA)
- 21ur-14046 (ncRNA)
- 21ur-1446 (ncRNA)
- 21ur-14983 (ncRNA)
- 21ur-406 (ncRNA)
- 21ur-4195 (ncRNA)
- 21ur-4453 (ncRNA)
- 21ur-6720 (ncRNA)
- 21ur-7530 (ncRNA)
- 21ur-8623 (ncRNA)
- 21ur-9611 (ncRNA)
- B0507.13 (ncRNA)
- B0507.3 (Extensin-like;Mediator of RNA polymerase II transcription subunit 15)
- C25F6.16 (ncRNA)
- C25F6.17 (ncRNA)
- C27F2.11 (ncRNA)
- C29F9.15 (ncRNA)
- C33D3.2 (pseudo)
- C48A7.13 (ncRNA)
- cey-1 (CSD domain-containing protein)
- ctc-3
- E02H4.9 (ncRNA)
- etfb-1 (Electron transfer flavoprotein subunit beta)
- F14E5.7 (pseudo)
- F20D1.17 (ncRNA)
- F31C3.14 (ncRNA)
- F33A8.11 (ncRNA)
- F35B3.8 (ncRNA)
- F35B3.9 (ncRNA)
- F44E5.4 (Heat shock protein 70)
- F44E5.5 (Heat shock protein 70)
- F46C8.16 (ncRNA)
- F55G7.5 (Membrane-associated protein)
- gyg-1 (Glycogenin-1)
- H13J03.2 (ncRNA)
- H13J03.3 (ncRNA)
- hpo-25 (DUF281 domain-containing protein)
- hsp-1 (Heat shock protein hsp-1)
- K01A6.21 (ncRNA)
- linc-69 (ncRNA)
- lron-5 (LRRCT domain-containing protein)
- ND4 (NADH dehydrogenase subunit 4)
- nhr-127 (Nuclear hormone receptor family member nhr-127)
- nhr-142 (Nuclear Hormone Receptor family)
- oac-57 (Acyl_transf_3 domain-containing protein)
- pck-2 (Phosphoenolpyruvate carboxykinase)
- rig-5 (Ig-like domain-containing protein)
- rrn-1.2 (18S ribosomal RNA)
- rrn-3.1 (26S ribosomal RNA)
- sma-1 (Spectrin beta chain)
- srh-210 (pseudo)
- WBGene00014465
- WBGene00014466
- Y110A2AL.3 (CC domain-containing protein)
- Y110A2AL.9 (CC domain-containing protein)
- Y54E10A.11 (E3 ubiquitin-protein ligase listerin)
- Y54G2A.74 (ncRNA)
- Y57G11C.1141 (ncRNA)
- Y57G11C.1145 (ncRNA)
- Y62E10A.3 (Major sperm protein)
- Y64H9A.1 (pseudo)
- Y71G10AR.4 (P3 protein)
- ZC317.8 (ncRNA)
- ZC449.9 (ncRNA)
